GO term: RPAP3/R2TP/prefoldin-like complex
Species: Bos taurus
Database: Gene Ontology annotations
Description: A protein complex first characterized in human and comprised of a R2TP module (R2TP complex), a prefoldin-like module (containing both prefoldin-like proteins and canonical prefoldins), WD40 repeat protein Monad/WDR92 and DNA-dependent RNA polymerase subunit RPB5. This complex might have chaperone activity.
Identifier: GO:1990062
Parent terms: is a protein-containing complex
Aspect: cellular component
Evidence codes: IEA electronic annotation

Genes annotated directly: part of, IEA (10):
UXT, PIH1D1, RUVBL1, PFDN6, URI1, RUVBL2, POLR2E, PDRG1, DNAAF10, PFDN2
